Compound: U-69593
Species: Homo sapiens
Database: Probes & Drugs

Targets (4):
- OPRD1 (opioid receptor delta 1): biochemical pActivity 5.5; cellular pActivity 5.07
- OPRK1 (opioid receptor kappa 1): biochemical pActivity 6.86
- OPRL1 (opioid related nociceptin receptor 1): biochemical pActivity 5.96
- OPRM1 (opioid receptor mu 1): biochemical pActivity 6.61; cellular pActivity 5.94
